macrophage migration
Macaca mulatta, Gene Ontology annotations

The orderly movement of a macrophage from one site to another.

Identifier: GO:1905517
Parent terms: is a mononuclear cell migration; is a myeloid leukocyte migration
Child terms with annotated genes: macrophage chemotaxis (7)
Aspect: biological process
Evidence codes: IEA electronic annotation; ISS sequence or structural similarity

Genes annotated directly (1):
- CCR2 (C-C motif chemokine receptor 2): involved in, IEA; ISS

Further genes annotated to more specific terms (7):
EDNRB, EDN2, CCL3, TAFA4, LGALS3, CORO1C, CXCL17
